NK T cell proliferation (GO:0001866)
Rattus norvegicus, miEAA, GO Annotations indirect mature

microRNAs (2):
- rno-let-7a-5p
- rno-miR-18a-5p
